# DLX2 (distal-less homeobox 2)

Organism: Homo sapiens
Source: TFLink, small- and large-scale evidence

Targets (234):
TRIM31 MAPK6 BCL2L14 MUC13 HEG1 TMCC1 ALDH18A1 SETD5 PRDM1 TTI2 IFT46 UTRN YAE1 ARID5B INO80 FERMT1 CTDSPL PIPOX ANAPC7 PIP5K1B SNAP23 KAZN UQCRH MGAM2 NRXN1
CLIP1 RNF125 SRI CCDC192 H2BC5 IRS1 ACAA1 FERMT2 DNTTIP2 WSB2 BCL2L15 POMP SPSB1 CDH17 LRRC66 RPS27L HINT2 TDP2 SEMA3C AKAP9 TERF2 FAM47E JMJD1C VWA8 PHF12
LTBP1 SELENOP ASTE1 PDHX GLRX GPR160 HMOX1 CLRN3 EML6 C8orf44 PRR5L MPZL1 TGS1 EPS8 ELL3 NXN C1orf21 EFCAB14 NME2 HPGD OAS1 GDPGP1 PEX13 GNAL NASP
SPRED2 RNF144A SUCLA2 THADA MYO10 PRKCI PLAC8 CEP120 IL10RB PIM1 RAPGEF6 PHYKPL SIRT4 ENC1 TBL1XR1 ADD3 H2AC7 VCPIP1 PIGC SNORC H2BC4 TMPRSS4 ATG4C PDE4D REPIN1
ZNF106 KHDC4 ACAA2 VMA22 CDC14B RIOK2 DNAH11 CLNK SPATS2L CIB1 ATP2C1 ARL14 CASD1 SUMF2 ARHGAP32 DCUN1D4 MYOF PGM3 TMOD3 ARHGAP26 CFTR ANK3 PIERCE2 SP110 SH2D5
ZCCHC14 HNMT SMIM31 LAMA3 RPS27A AHR LMO7 PPFIBP2 NXPE4 ICA1 RAB13 MALSU1 NAALADL2 CEP83 CAPZA2 PPP2R2A TMEM39A NPM1 NGDN HSD17B2 C1orf105 DMXL2 ZNF775 NFKBIZ PURB
LIMA1 DRC9 SCARA5 ZC3H12D SGO2 ILRUN CASP10 RND3 NME1 RBM47 REXO2 VMP1 RNF145 HOXC6 COL17A1 SLC30A10 NOD1 AGPS AP4E1 LUC7L2 DNM2 NOX1 PAXBP1 ERAP1 CAP1
PJA2 LEKR1 REG4 SYNE2 DUT STARD4 LRRC1 KCNK1 MTIF3 NWD1 CASP8 LRRC41 SYTL5 SEPTIN8 MEF2C TMEM8B HOXA3 NXPE1 S100A16 AGR3 PANK3 FASTKD4 GCNT3 VILL TRIO
CCDC159 JMY YAP1 ITGB5 ZNF217 NR5A2 RAD50 SMAD3 SPINK5 TNRC18 CLCN3 PRLR RPF1 DNMBP C1orf226 TSPAN8 XPNPEP1 MTMR11 PLCB1 AKAP13 SLC9A1 MBP SCOC RPL35A SLCO2B1
CFDP1 MLLT3 PMVK IMP4 C17orf67 YJU2 ELP3 A1CF GARNL3
